GO term: positive regulation of intraciliary retrograde transport
Species: Gallus gallus
Database: Gene Ontology annotations
Description: Any process that activates or increases the frequency, rate or extent of intraciliary retrograde transport.
Identifier: GO:1905801
Synonyms: positive regulation of intraflagellar retrograde transport; up regulation of intraciliary retrograde transport; up regulation of intraflagellar retrograde transport; up-regulation of intraciliary retrograde transport; up-regulation of intraflagellar retrograde transport; upregulation of intraciliary retrograde transport
Parent terms: is a positive regulation of intracellular transport; is a regulation of intraciliary retrograde transport
Regulates: positively regulates intraciliary retrograde transport
Aspect: biological process
Evidence codes: IEA electronic annotation

Genes annotated directly (1):
- GRK2 (G protein-coupled receptor kinase 2): involved in, IEA
